Organism: Homo sapiens
Source: CellMarker 2.0
Tissue: Breast
Condition: Invasive micropapillary carcinoma

Marker genes (1):
- ALDH2 (aldehyde dehydrogenase 2 family member): experiment (PMID 35013309)

Cell type: Cancer stem cell, Breast, Invasive micropapillary carcinoma
Papers: Genomic alterations and evolution of cell clusters in metastatic invasive micropapillary carcinoma of the breast. Nature communications 2022 (PMID 35013309)
